Organism: Homo sapiens
Source: PTMsigDB
Category: kinase substrate sites from in vitro kinase-to-phosphosite screens

Substrates and sites (169):
- FLNB: S1927; S1933
- MYOF: S174
- CSE1L: S366
- C1QBP: S213
- TUBB: S40
- PALLD: S595
- USP8: S719
- NUFIP2 (nuclear FMR1 interacting protein 2): S655
- EPRS1: S330
- NT5C3A: S227
- PRRC2C: S893
- PCID2: S24
- PLPBP: S244
- MCM6: S13
- FAM114A2: S209
- CLINT1: S163
- PSME3IP1: S17
- C2CD5: S307
- SDE2: S202
- RIOK2: S412
- RBMX: S319
- CLNS1A: S198
- PDCD4 (programmed cell death 4): S46
- INF2: S1204
- DAB2IP: S554
- GPS1: S470
- SEPTIN6: S416
- EIF3E: S442
- SPTAN1: S1530; S1286
- SNRPA1: S226
- EIF3G: S189
- EIF5: S10
- DUT: S243; S248
- CAPN1: S474
- BUB1: S331
- HSP90B1 (heat shock protein 90 beta family member 1): S447
- CLASP1 (cytoplasmic linker associated protein 1): S545
- RABEP1: S407
- TMX1: S270
- SRRM2: S1054; S2280
- CPS1: S537
- SYNCRIP: S552
- NASP: S598
- ARHGAP21: S474
- ERC1: S800
- HSPB1 (heat shock protein family B (small) member 1): S176
- ILF3: S46
- SNRNP200 (small nuclear ribonucleoprotein U5 subunit 200): S17
- ZNRD2: S103
- ARAF: S157
- ZC3HAV1: S492
- SHTN1: S473
- UBR7: S265
- ZC3HC1: S354
- ACLY: S656
- PCMT1: S9
- SNX6: S316
- PPP3CA: S425
- RPS7: S4
- SART1: S437
- JPT2: S45
- CALU: S69
- HSPA4: S415
- CNDP2: S58
- LAP3: S163
- MAP7D1: S329
- GSPT1: S62
- ESF1: S75
- PFDN2: S22
- ARHGEF2: S683
- EIF4EBP1: S112
- SNX2: S119
- PGK1: S87
- VCL: S809
- HSD17B4: S180
- EPS15L1: S374; S377
- LMO7: S370
- MCMBP: S193
- STK24: S388
- PTGES3: S85
- PRKDC (protein kinase, DNA-activated, catalytic subunit): S2955
- KDM1A: S126
- P10316: S356
- NELFE: S139
- MGRN1: S493
- PA2G4: S383
- KRT18: S401; S312
- LNPEP: S32
- PPFIA1: S668
- ACTN1: S744
- CCT8: S131; S361
- ERH: S2
- PLA2G4A: S731
- SERPINB6: S306
- PPP2R5A: S472; S49
- TMOD3: S25
- MAP4K4: S881
- ATXN3: S260
- G3BP1: S67
- RUVBL2: S431
- DDX17: S597
- HSPH1: S469
- IQGAP1: S482
- PLS3 (plastin 3): S339
- ALDH16A1 (aldehyde dehydrogenase 16 family member A1): S499
- DIP2B: S203
- NAMPT: S472
- PRKAR2A (protein kinase cAMP-dependent type II regulatory subunit alpha): S373
- DAB2: S193
- AHNAK: S220
- TRIM28: S479
- THADA: S734
- PSMG1: S159
- PSMD11 (proteasome 26S subunit, non-ATPase 11): S298
- ACTR1A: S18
- PDHA1: S300
- XRCC6 (X-ray repair cross complementing 6): S6
- HSP90AB1: S164
- CNPY2 (canopy FGF signaling regulator 2): S178
- IDH1: S6
- PKM: S100
- CAPRIN1: S115; S120
- DIS3: S633
- CCT3: S420
- NUP50: S52
- DOCK7: S1398
- NDRG3: S249
- EEF1D: S162
- CNP: S150
- RBM28: S503
- AK1: S38
- CHMP1A: S101
- RPS18: S96
- CWC27: S203
- MYH9: S1892
- ABCF1: S287
- ARIH1: S517
- PDIA4: S468; S470
- FLNA: S2144; S2150
- VCP: S13; S37
- RBM39: S311; S314
- KPNA2: S88
- PLIN3: S205; S93; S167
- SMARCE1: S316
- CCDC6 (coiled-coil domain containing 6): S325
- EEF1B2: S174
- APEH: S187
- GTF2I: S506
- UBE4B: S118
- MCM2 (minichromosome maintenance complex component 2): S170
- TRAP1: S308
- DSP: S2526
- SLK: S341
- GOLGA3: S1127
- CSDE1: S584
- TNPO1: S331
- JPT1 (Jupiter microtubule associated homolog 1): S45
- DOCK6: S190
- PPP1R12A: S299
- CTNND1: S230
- PKN2: S542
- NUP98: S608
- RPRD1A: S249
- HNRNPC: S107
- CNOT12: S724; S1229
- CIAPIN1: S292
- RACGAP1: S257
- RBPMS: S14
- FASN: S265

Kinase: NIM1K (NIM1 serine/threonine protein kinase)
